Organism: Homo sapiens
Source: Harmonizome dataset HPO Gene-Disease Associations
Set type: phenotype
Association: gene-phenotype associations by mapping disease genes to disease phenotypes
Measurement: association by data aggregation

Genes (12):
GBA1 HOXA11 WAS FERMT3 ITGA2B GATA1 ETHE1 GP1BA ITGB3 PEPD TREX1 OCLN

Gene set: petechiae
Petechiae are pinpoint-sized reddish/purple spots, resembling a rash, that appear just under the skin or a mucous membrane when capillaries have ruptured and some superficial bleeding into the skin has happened. This term refers to an abnormally increased susceptibility to developing petechiae. (Human Phenotype Ontology, HP_0000967)
Link: http://compbio.charite.de/hpoweb/showterm?id=HP:0000967
